Fragile X Syndrome
Homo sapiens, Enrichr library DisGeNET

Set type: genes associated with a disease
Resource: https://www.disgenet.org

Genes (92):
- ADAM10 (ADAM metallopeptidase domain 10)
- AFF2 (ALF transcription elongation factor 2)
- ANG (angiogenin)
- APP (amyloid beta precursor protein)
- APRT (adenine phosphoribosyltransferase)
- AR (androgen receptor)
- ARHGEF9 (Cdc42 guanine nucleotide exchange factor 9)
- AVP (arginine vasopressin)
- BCR (BCR activator of RhoGEF and GTPase)
- BDNF (brain derived neurotrophic factor)
- BEST1 (bestrophin 1)
- BLTP1 (bridge-like lipid transfer protein family member 1)
- C20orf181 (chromosome 20 putative open reading frame 181)
- C9orf72 (C9orf72-SMCR8 complex subunit)
- CAT (catalase)
- COX8A (cytochrome c oxidase subunit 8A)
- CPEB1 (cytoplasmic polyadenylation element binding protein 1)
- CRHR1 (corticotropin releasing hormone receptor 1)
- CTCF (CCCTC-binding factor)
- CYFIP2 (cytoplasmic FMR1 interacting protein 2)
- DICER1 (dicer 1, ribonuclease III)
- DMD (dystrophin)
- DSCAM (DS cell adhesion molecule)
- EIF4E (eukaryotic translation initiation factor 4E)
- F9 (coagulation factor IX)
- FMR1 (fragile X messenger ribonucleoprotein 1)
- FMR1-AS1 (FMR1 antisense RNA 1)
- FMR1-IT1 (FMR1 intronic transcript 1)
- FOSL1 (FOS like 1, AP-1 transcription factor subunit)
- FXN (frataxin)
- FXR1 (FMR1 autosomal homolog 1)
- FXR2 (FMR1 autosomal homolog 2)
- G6PD (glucose-6-phosphate dehydrogenase)
- GABRD (gamma-aminobutyric acid type A receptor subunit delta)
- GRIA1 (glutamate ionotropic receptor AMPA type subunit 1)
- GRM1 (glutamate metabotropic receptor 1)
- GRM5 (glutamate metabotropic receptor 5)
- HTR2A (5-hydroxytryptamine receptor 2A)
- IL6 (interleukin 6)
- KCNA3 (potassium voltage-gated channel subfamily A member 3)
- LMNA (lamin A/C)
- MAOA (monoamine oxidase A)
- MAS1 (MAS1 proto-oncogene, G protein-coupled receptor)
- MBD5 (methyl-CpG binding domain protein 5)
- MECP2 (methyl-CpG binding protein 2)
- MIR382 (microRNA 382)
- MLH1 (mutL homolog 1)
- MMP9 (matrix metallopeptidase 9)
- MSH2 (mutS homolog 2)
- NF1 (neurofibromin 1)
- NFE2L1 (NFE2 like bZIP transcription factor 1)
- NHS (NHS actin remodeling regulator)
- NOS1 (nitric oxide synthase 1)
- NR1H4 (nuclear receptor subfamily 1 group H member 4)
- NRF1 (nuclear respiratory factor 1)
- NUFIP2 (nuclear FMR1 interacting protein 2)
- OXT (oxytocin/neurophysin I prepropeptide)
- PGD (phosphogluconate dehydrogenase)
- PIK3CA (phosphatidylinositol-4,5-bisphosphate 3-kinase catalytic subunit alpha)
- PIK3CB (phosphatidylinositol-4,5-bisphosphate 3-kinase catalytic subunit beta)
- PIK3CD (phosphatidylinositol-4,5-bisphosphate 3-kinase catalytic subunit delta)
- PIK3CG (phosphatidylinositol-4,5-bisphosphate 3-kinase catalytic subunit gamma)
- PKP4 (plakophilin 4)
- PNO1 (partner of NOB1 homolog)
- PTBP1 (polypyrimidine tract binding protein 1)
- PTEN (phosphatase and tensin homolog)
- RABEP2 (rabaptin, RAB GTPase binding effector protein 2)
- RAI1 (retinoic acid induced 1)
- RBMS3 (RNA binding motif single stranded interacting protein 3)
- RCAN1 (regulator of calcineurin 1)
- REST (RE1 silencing transcription factor)
- RGS4 (regulator of G protein signaling 4)
- RPS6KB1 (ribosomal protein S6 kinase B1)
- SHANK1 (SH3 and multiple ankyrin repeat domains 1)
- SHBG (sex hormone binding globulin)
- SIRT1 (sirtuin 1)
- SLC1A2 (solute carrier family 1 member 2)
- SLC6A4 (solute carrier family 6 member 4)
- SLC6A8 (solute carrier family 6 member 8)
- SNRPN (small nuclear ribonucleoprotein polypeptide N)
- SOD1 (superoxide dismutase 1)
- SRRM2 (serine/arginine repetitive matrix 2)
- SRY (sex determining region Y)
- ST14 (ST14 transmembrane serine protease matriptase)
- ST8SIA4 (ST8 alpha-N-acetyl-neuraminide alpha-2,8-sialyltransferase 4)
- TARDBP (TAR DNA binding protein)
- TCHP (trichoplein keratin filament binding)
- TDRD3 (tudor domain containing 3)
- TWIST1 (twist family bHLH transcription factor 1)
- USF1 (upstream transcription factor 1)
- USF2 (upstream transcription factor 2, c-fos interacting)
- WASF1 (WASP family member 1)
